# 3' overhang single-stranded DNA endonuclease activity

Organism: Dictyostelium discoideum
Source: Gene Ontology annotations
Aspect: molecular function
Evidence codes: IBA biological aspect of ancestor

Catalysis of the hydrolysis of ester linkages within 3' overhang single-stranded deoxyribonucleic acid by creating internal breaks.

Genes annotated directly (1):
- ercc4 (DNA excision repair protein 4): contributes to, IBA

Identifier: GO:1990599
Synonyms: 3' overhang single-stranded DNA endodeoxyribonuclease activity
Parent terms: is a single-stranded DNA endonuclease activity
